Organism: Homo sapiens
Source: Harmonizome dataset TISSUES Text-mining Tissue Protein Expression Evidence Scores
Set type: tissue
Association: protein-tissue associations from automated text-mining of biomedical literature
Measurement: association by text-mining

Genes (163):
CXCL13, CRNN, FDCSP, LTBR, CR2, PRNP, BCL6, FSCN3, FSCN2, CD4, CD68, CR1, CD40, LTB, FSCN1, CXCR5, CCL21, VCAM1, FCGR2B, TNFSF13B, CD40LG, ICAM1, LTA, CD320, CD19,
CD79A, AICDA, BCR, FCER2, TNFRSF1A, CCL19, FCAMR, ITGA4, B3GAT1, CTSC, C3, TNF, CD5, PDPN, FUT4, CD38, MADCAM1, CD22, TSPAN4, JAG2, CD81, CXCL12, PTPRC, ITGAL, LARS1,
NGFR, CD55, GCSAM, PTGIS, ALYREF, PAX5, IRF4, CSTA, PDLIM7, HSD3B7, DHCR7, NT5E, PAXBP1, TNFRSF13C, IL7, CALD1, LYZ, REL, ITGAM, MCM3, STATH, CD276, ITGA3, ALK, PRKX,
THY1, BCL2, TNFRSF8, SLC35B2, MFGE8, TNFRSF17, TCIM, CD34, NENF, IL1A, CD86, TIA1, CH25H, CD74, CD44, SEBOX, CCL20, POU2AF1, IL4, SELL, PAX2, KIFBP, TNFRSF1B, NKX2-3, CD80,
CD163, CDSN, KLF3, TRAF1, BCL3, RELB, CD9, DPP10, ALPG, ALPL, ALPP, CLEC2A, CD24, AHSP, IL7R, CAVIN2, ACP3, CCL18, CD1B, JCHAIN, PHYH, TNFAIP2, TNFRSF9, LMO2, DEFB104B,
C2, ICOS, SDC1, HBA1, ICAM3, CHRM4, ITGA5, IL15, HBA2, ALB, TSPAN1, NAAA, ADD2, CCL5, OCA2, CD69, DSP, RGS16, TNFSF9, IL6, NDUFAB1, EDA, BACH2, NTRK3, MC1R,
ADAM10, S100A9, MET, CCR7, COCH, CLUH, CD1E, CASP8, FOXO1, CD27, MMP14, BCL2L11, CASP3

Gene set: follicular dendritic cell
A cell of the immune system found in lymph follicles. (BRENDA Tissue and Enzyme Source Ontology, BTO_0004267)
